Olfactory receptors, family 11 (OR11)
Homo sapiens, HGNC gene groups

Identifier: HGNC group 159
Parent terms: subgroup of Olfactory receptors (OR)

Members (26):
- OR11J5P (olfactory receptor family 11 subfamily J member 5 pseudogene)
- OR11A1 (olfactory receptor family 11 subfamily A member 1)
- OR11K2P (olfactory receptor family 11 subfamily K member 2 pseudogene)
- OR11L1 (olfactory receptor family 11 subfamily L member 1)
- OR11I1P (olfactory receptor family 11 subfamily I member 1 pseudogene)
- OR11G1P (olfactory receptor family 11 subfamily G member 1 pseudogene)
- OR11M1P (olfactory receptor family 11 subfamily M member 1 pseudogene)
- OR11H6 (olfactory receptor family 11 subfamily H member 6)
- OR11H12 (olfactory receptor family 11 subfamily H member 12)
- OR11J6P (olfactory receptor family 11 subfamily J member 6 pseudogene)
- OR11Q1P (olfactory receptor family 11 subfamily Q member 1 pseudogene)
- OR11N1P (olfactory receptor family 11 subfamily N member 1 pseudogene)
- OR11H7 (olfactory receptor family 11 subfamily H member 7 (gene/pseudogene))
- OR11P1P (olfactory receptor family 11 subfamily P member 1 pseudogene)
- OR11H4 (olfactory receptor family 11 subfamily H member 4)
- OR11H1 (olfactory receptor family 11 subfamily H member 1)
- OR11J7P (olfactory receptor family 11 subfamily J member 7 pseudogene)
- OR11H3P (olfactory receptor family 11 subfamily H member 3 pseudogene)
- OR11H5P (olfactory receptor family 11 subfamily H member 5 pseudogene)
- OR11H13P (olfactory receptor family 11 subfamily H member 13 pseudogene)
- OR11K1BP (olfactory receptor family 11 subfamily K member 1B pseudogene)
- OR11J1P (olfactory receptor family 11 subfamily J member 1 pseudogene)
- OR11H2 (olfactory receptor family 11 subfamily H member 2)
- OR11K1P (olfactory receptor family 11 subfamily K member 1 pseudogene)
- OR11J2P (olfactory receptor family 11 subfamily J member 2 pseudogene)
- OR11G2 (olfactory receptor family 11 subfamily G member 2)
